# seed

Organism: Homo sapiens
Source: Harmonizome dataset TISSUES Text-mining Tissue Protein Expression Evidence Scores
Set type: tissue
Association: protein-tissue associations from automated text-mining of biomedical literature
Measurement: association by text-mining

A matured ovule containing an embryo and food supply and covered by a seed coat. (BRENDA Tissue and Enzyme Source Ontology, BTO_0001226)

Genes (3816):
GUSB PCK2 PCK1 KLK3 ALB MGAM INS CAT MDH1 AFP SPX MDH2 HAO2 HAO1 ALPG ALPP ALPL APOLD1 PLAT DNAH8 DECR1 GLUL AMACR SOD2 CD4
BOLL ACP3 MANBA SKAP2 MYB F2 PPP3R1 AGPS SP6 GLDC GOT1 SMR3B UGP2 ERBB2 GOT2 CD68 NDUFB8 PAPSS1 FN1 KRT7 LSM4 CD34 VIM SMUG1 GFAP
PGR PCNA PYGL PYGB PYGM TGFB1 IDH2 ENO2 GGT1 FBP1 ESR1 PKM FTL FTH1 ACE MMP9 TNF EGFR GSR GCG GLB1 PIF1 IL1B SST TSPO
TRIM37 NOTCH1 TP53 ICAM1 TARS1 TF SYP MBP TG APOE PFKM ADH1A PPAN CALCA LOX F8 ME1 CD79A KLK15 G6PD IRF6 ISCA2 TXN CSN1S1 RICTOR
APP EDA LYZ PKLR CBS MMP2 ATP12A ATP4A GSTA4 LARS1 SCCPDH HFE NAA15 MNX1 CHGA GSTA3 GSTA2 GSTA1 GAPDH HBA2 PRODH PAOX AXIN2 IVD ACRV1
NDUFAB1 HK1 ZNF135 NES KRT5 LAP3 MMP12 AQP4 CALM1 IL6 AIF1 KRT19 SP9 LRP5 IGF1 HBA1 CALM3 TH CALM2 PPA1 RNASEH2A SLK ATN1 PDPN SRMS
TERF1 GGT2P PPY DNTT NPY CRP GPC3 MOG CS NCKAP1 FUS GLUD1 KRAS PPP1R17 TMPRSS2 PTH CCL2 GJB6 ITGA2 MPG VCAM1 MATK NRAS NCAM1 SCP2
FGF2 LRBA HPGDS CASP3 ETFA MAP9 ITM2B ASNS BCL2L11 IDH1 TAC1 ME3 ME2 TIMP1 DNAJC22 ACO1 MN1 STK10 MPO TTR POMC TNC KRT20 CD44 HRAS
GPI RBFOX3 ACHE ALK REN ATP11A IFNB1 CCM2 EPGN F3 ADH5 NSA2 KDELR1 GAST BTNL2 CYP2B6 MRS2 DCXR HLA-B VWF ALG11 DCN G6PC1 PGRMC1 EFS
PTGDR CD6 OCLN BCHE CST7 UBAC1 NPS RDH11 DCX IL2 HSPA4 ARAF ACSL1 EIF3M GSTP1 PRRC2A CTSB MMD ENTPD4 EMG1 PGP GGPS1 LGMN ITGAM GPR152
PSEN1 MTR ORM2 TPI1 VEGFA MGAT4C SPINK1 WNT10A HMOX1 CDKN2A PRSS1 FOXL2 CP PTGS2 CDH1 CLDN5 PTGDS COL18A1 LEP NLRX1 SEC24B HMGA1 RBBP9 CXCL10 FOS
DBH PTPRM TP63 CDIPT GLA ALDH18A1 EDN1 CX3CR1 TFRC CXCL12 MMP1 AASS ACO2 SLC25A1 MPI NGF LGALS3 PPARGC1B MMP7 KNG1 MVB12A SLC25A16 BBOX1 PTPRC UGDH
DPP4 SPEG CTSC KRT8 DET1 AR CD163 IGSF9 AQP1 GNL1 ABCB1 PLG AOX1 CCL3 ABI3 GAL SERPINA4 AMY1C AMY1B LAX1 EEF1A1 AMY1A ADH4 GPX5 CASD1
GPX4 TJP1 TAP1 PGD HGS PGK1 GPX1 VIP AGXT KLHL27 EEF1A1P6 CTSA EDNRA CXCR3 RPS16 GBA1 ARPP21 MIB1 PRR9 PROM1 BDNF THBD MEOX2 TGM1 GDNF
HAMP COMT COCH FLNA SERPINC1 ITGA4 CXCL2 GFER SLC6A12 OPA3 RAB17 DDB1 AKT1 SLC6A16 NT5E FGF1 PLD3 THY1 DGAT2L6 SELP PFN2 TUB SLC6A13 MUC5B NPEPPS
PFN1 CXCL9 CELA1 BAX FNTA SLC2A1 SS18L1 MB PER1 PRF1 AMD1 FDPS CALR S100A9 SFTPD PDSS1 PIGG NADK FGF7 MACF1 BFSP2 TYR LGALS4 FBLL1 CTSD
SLC6A9 CILK1 NOS3 INF2 IL1A IL10 CD86 CCR2 DAND5 SLC25A3 YME1L1 SCGB1A1 CST3 FLT1 B2M ACAA1 LSR FASLG SLC6A5 DMBX1 MED25 PLVAP KIR2DL3 BLOC1S6 JUN
B3GAT1 TLR4 CARD17P ALLC ADH1B DSC1 EML4 PRR7 FBL CD82 SPP1 TIMP2 PPP1R12A SFTPB OLIG2 AMT CCN2 NTS HPR CEPT1 NF1 NLRP2 ACTG1 FA2H GNRH1
FH NKX2-1 ODC1 MKI67 KCNK6 TUBB HSPD1 PIK3C2A KRIT1 MTHFD1L TEF PDGFB SRM PSAT1 GPT2 SNRK PSORS1C2 IFNA1 SLC6A18 ACTB AGL ZBTB25 LTF CUTC MPIG6B
COASY PRTN3 ASL CHPT1 SLC12A3 SHMT2 TUBA1A ACAA2 LGALS1 MAPT GLRX TMSB15A TP53INP1 GJA1 PIGY PSMB4 CELA3B INVS ISYNA1 GANC HBE1 SORD SHMT1 PI3 HAS1
FLNC HHAT GZMB SLC40A1 CYP20A1 TRPC4AP NSL1 CYB5A NID1 PNMA2 XPOT F9 CSF2 SLC6A17 PRNP CHRM3 GCK PCYT1B MON1A NPTXR CPQ SLC49A4 POR SELE EXOC7
HOPX ACAT1 CCL4 VCAN LDLR LBR PEG10 RB1 OPRPN SRY GRP OR10K1 BBX NDUFAF6 EFNA5 SPARC CCR5 SERPINB1 IGFBP3 RNASE3 LPCAT3 MAP2 GML TRIM46 KIR2DL1
INA PFN4 BRD1 SFTPC FDFT1 GSTM1 ACAT2 SPTBN1 CALB2 S100B BCKDHA WDR53 GLUD2 PLA2G1B BMP2 AGK NLRC4 MLST8 DGAT1 PPCS MMP14 EXPH5 TAT SUCLG2 GCM2
CXCL1 CTRC DSG1 ACAN APOB H3-7 SLC6A20 UBA52 CST4 OPRK1 OR4F29 CCK MAP4 AOC3 GANAB H3-3B H3-3A MMP3 PLAU IL2RA ARG2 MRM1 BLVRA LAMB2 CX3CL1
CLU POLI UXS1 KRT14 MUC1 IVL ELANE AGO1 PRL ACSS2 PPIG CYP1A1 TCERG1 MRC1 TFAP2A TUBA1C UCHL3 FSCN1 FBLN2 MTSS1 ABCC3 FOXP3 XDH NBPF10 IPPK
TXLNG ABRA TLR2 NOC2L SIX2 TFDP3 GLYCTK ADGRV1 GLE1 PTGS1 CHMP2A WDFY2 WDR20 MAFF DSG3 TNFSF13B ENTPD5 DHPS TPST1 CPN1 SERPINB6 NETO2 ATP5MC2 RGL2 EWSR1
KRT18 HLA-C TECR SLC5A4 MLANA ATP5MC1 WT1 HP CWC15 GCFC2 MAT1A CIRBP PNP ENTPD1 NBPF8 CA6 SERPINA1 CCND1 MLX PAH ENGASE LSS ESAM GSX1 MBD1
PRAMEF12 MED20 GOLPH3 FES ABCA3 GPANK1 OXSM BCR GREM2 SLC26A2 HCCS MME HMGCR SOX9 DMRTA1 HSP90AA1 SETD2 PPARG TMEM204 GPT MKS1 MBTPS1 PGAM2 PC CRYGD
ZDHHC22 MVK IL1R1 SLC6A14 PTOV1 DUSP11 RAB28 KMT2A SSR2 SDF2 OAT PTH1R MET CLDN1 TRH CAGE1 ELN ATP8A1 CA2 PDCD10 NGLY1 NDUFS7 NPPA DPP8 CA8
ARPC2 BRCA1 ENO1 PAF1 ARG1 CLDN7 SCHIP1 HEXA CRY1 CRYZ ATP5MC3 PER2 CYP4F22 OR10T2 MYD88 GH1 AFF2 ADA SERPINB3 SMOX CAMP SEBOX MYLK CAND2 PLAUR
ENTPD8 EXOC6B PGAM1 SAG EPCAM TREH RNASE1 CXCL8 SLC15A4 RAPGEF1 ACKR1 KIN NOS2 MAP4K5 DICER1 IGF2 PER3 HMGA2 CADM1 PRDX6 SCN10A LY75 CD38 GALP FOLH1
BPGM STPG1 SELL NME2 EN1 ZNF644 TPO ESR2 OTC SRI CAV1 IL4 CTSL CD5 PRKCSH LCK CYP7A1 WDR55 NOTCH3 HIF1A PROS1 TCHH SMAD4 PGM1 MMP13
RUNX1T1 PYY PIN1 CSN2 PPOX PRAMEF20 CTNNB1 RPS19 ZYX MRPS7 MS4A2 SECISBP2 PDGFRA TAF9 GNAS CCNK VPS11 CA9 NAA10 CYP2E1 OPN1LW HBB LXN OPN1MW2 PRLR
CD40 F5 SMAD2 TBL3 SLC6A7 FGFR2 USF2 H4C3 H4C2 H4C1 H4C6 H4C5 H4C4 H4C12 H4C11 H4C9 H4C8 ANKRD11 LATS1 TUBB1 H4C15 CTU2 CASK H4C14 EXTL3
BCAN H4C13 H4C16 CA5B LALBA ESCO2 CR2 SERPINE1 CD99 NCAN XPR1 SETD1A ERG ETV1 NOTUM OPN1MW GAGE12F SRC PYCR1 PHGDH IMPACT PRKAR1A CCR7 KRT10 BIN3
AP1M2 ABCB4 PRB3 DNM2 MGARP PNLIP MPV17 MDN1 LIM2 CASP8 IDE SDCBP PRB1 KLHL2 RGMB TADA3 NLRC3 BIN2 CA3 ZKSCAN5 GBE1 TXNL4B IREB2 TOP1 VCL
CA4 BACE1 STING1 CFAP74 ERH ATP5PO NFXL1 CCL21 CSNK2B GPR162 BRCA2 CA1 KDR FLG AP2M1 TFR2 CINP ENTPD3 HMX1 FBXL20 EZH2 DCD UMPS PDPR TRIAP1
CA10 COX5B ACACB KCTD5 HBD WNT8A TNFRSF1A SLC6A15 WFDC13 NOG SLCO1B3 HMGB1 NOTCH4 LINS1 CD19 HLA-DRA TFF3 MCM8 PRDX5 CD69 CCL5 BGN SPAG1 NPR1 TBP
CSTA P4HB ZNF318 ZNF346 SEPTIN2 PPP1R14A VPS72 DHX9 RNF6 SARNP MRPL11 ABCG2 LYVE1 HLA-E LRG1 SSR1 HJV FASN TKT SERPINF2 ANAPC4 LIG3 IFNA2 ARHGAP4 ANO1
GP5 SLC25A20 PRKN CXCR2 EIF5A C5AR1 UROD HAND2 CDC26 PTEN ALDOA SUGP1 SELENOI GOT1L1 COPS8 HYLS1 NR3C1 PCYT1A GLO1 TERF2 MTERF1 SLC5A7 PCSK7 IL1RN SIX1
AURKAIP1 ASPSCR1 PSORS1C1 ASPG CDX2 HMGB2 VARS1 PCLAF F7 COL4A1 RBM27 MID2 RAB1A PGF ZFYVE1 FLVCR2 P4HTM SAMHD1 OR3A2 SLC6A1 CD59 PROP1 UNK KRT34 CDK5R1
POC1A ATAD2 PAX2 OLAH TMEM190 WRNIP1 SLC6A6 FER LUM CHAT ADK SLAMF9 LPL TGFB3 TPT1 CHRD NCR3 RHO AVP RPS3A PDYN ROS1 ALAD BSG APLF
SLC6A11 LCN2 TNFRSF11A SELENOM BCL2 TYMS MAB21L1 JMJD6 RHOA ANGPT1 NRP1 CHMP1A PRDM11 RGL3 TSC2 NFX1 CAPN1 AMELY PROX1 TMEM154 TMEM216 AGER LIPT1 TSKU ENPEP
HSPB8 SLC45A2 DNA2 MMP8 NAAA SMAD7 GAA WIPF2 TARBP2 UQCRFS1 POLR3B DMD OR10J5 ALDOC RPIA GNB1 PYM1 CFTR PAX6 AP2B1 UGT1A9 UBE2H MGP AKR7A2 CCL19
MYBPC1 COL1A1 UGT1A1 LRP4 CLCN1 IL2RG BGLAP PAX7 CSH2 INPP1 STAB2 AHR ZFYVE19 PVR CTRL OLR1 SQLE XPNPEP1 ALDOB OGDH SLC16A8 ASGR2 AMY2A MRPL58 FECH
IQUB ABAT C3 ACP7 STK16 SERPINA2 CLDN3 SCARB1 SMPD1 PTPRZ1 ITGAL BRWD3 RNASE10 ASIC5 HTRA1 HAPLN2 MCOLN1 TIGD1 SLC6A8 HEXD BDH1 COL1A2 FABP3 CYP2A6 CYCS
ASGR1 ARHGDIA FBXL15 DHFR MNT RPL10 NEGR1 DYNC1I2 MORF4 GLRA2 ADM EPHB4 UGT1A7 CALD1 VEGFC DDX21 ATP13A3 TGFB2 SPSB1 NEDD8 ANXA3 ANAPC13 IFNG PDHX ATP6V0A1
BDKRB2 UGT1A10 UGT1A8 MAEA GJB2 UGT1A5 EPHA4 IL17A CD55 BTF3 KRT75 PIP UGT1A4 HGF PANX1 CDSN CASP9 CD40LG MAPK14 SIAE LEFTY1 NDUFS4 RAG2 BCL2L1 SEMA5A
GSTM2 TRIM29 FOXM1 NME1-NME2 CSH1 FABP9 TTN PPBP MBNL1 CMAS IGHV3-30 IDS C6orf15 RPP14 LIPC PPID TMEM51 LST1 SCN2A LIPK FLAD1 ZHX2 NACAD PPT1 SLC7A4
CA5A HLX ODAD2 LIF CYP2D7 CD80 MAT2A MARK4 ADCYAP1 PLD5 CCT5 MT-ATP8 GNL2 CCL20 STC2 GSDMA CHRM5 EFNB2 UBE2C KRT6A CXCL11 NDC1 PODN ELF2 HLA-G
LCAT SLC16A7 UST IFI44L ASRGL1 AMELX PFDN2 TACC3 PATE1 GALC IFT122 AQP9 YJU2B DAXX CYP2D6 USP18 SERPINB4 FSCN3 MKKS NKIRAS1 SUN1 TLR3 ID1 GALM SSNA1
RETNLB ALDH6A1 GJB1 SETDB2 HPSE2 MMP15 DLL1 UBIAD1 CACNB4 AMN1 FRMD6 CXCL16 PHB2 RIPK4 PARP1 ECD SLCO1B1 MECOM MLN AHCY ABCC1 FBLIM1 HEXB MTOR RIPPLY3
HDAC9 TNFRSF12A CAPNS1 RPL22 FSCN2 SLC6A19 TUBA3D SLC7A11 CLEC17A CHRFAM7A ARF5 FUT2 RRM1 SEPTIN1 RFXANK CLEC2A C1S ANGPT2 IGLV3-9 IGLL5 ANXA5 HPGD THEM4 PPP6R1 PTGES
PMVK KLF10 HBG2 IFNL3 IL13 MUC2 PTHLH SNRPD1 HLA-A HAND1 SERPINE2 RAB3D SLC10A3 TES DEFB1 FOXH1 GAGE12I ANKRD22 ENG HK2 WAPL POLR2A CLDN22 BAIAP2 ATAD3C
SCRT1 CLP1 CSTL1 HNF4A ARF4 CNGB1 FCN3 PANX3 WFDC5 EIF3E ZNF830 WFDC12 TNPO2 SLC71A2 CHL1 DUSP12 C1orf174 SLC30A1 EMX1 BZW1 DUSP8 FAU TRMT1 DKKL1 TUBA3C
PGM2 NHS FAR1 ESYT1 PLAC8 CAD ASB2 POP5 AKNA SPOCK1 JUP TRIM25 EQTN EFTUD2 UBE2D4 AP1M1 DSG2 SARM1 RPP30 UBE2E1 HVCN1 UBE2T AKIP1 HTATIP2 SLN
UBE2E3 DSC3 SUB1 MYOG DAG1 CYP26A1 PDCD11 PAPSS2 PLS1 LEFTY2 GIPC1 POLN RBMS2 CDC16 NIPAL4 SMCP MYOD1 CDH2 POLD1 A2M RPA1 TBCD NIPA1 SLC30A5 UBE2G2
GAPDHS INCENP DBF4 MAPK6 UBE2L3 CPSF3 SMARCA1 GSX2 HM13 PKP2 ACACA IDI1 UBE2I CACNA1B EXT1 SPHK1 RNASET2 GMPR ILF3 DSP CNTN2 DDX47 HSPE1 EIF4A2 UBE2S
TMEM11 VILL COLQ CMA1 KRT1 ABCC11 BUB3 DBI PPME1 TCF19 UBE2A CCHCR1 TUBE1 IRX2-DT PTBP1 FBP2 MCM7 FAM107A GSS YARS1 MUSTN1 PITPNM1 FLG2 DGKQ POLR3GL
SHH ABO CA12 NR1D1 RAPGEF5 SNRPA1 SERPINB8 NOB1 REXO1L1P ACSM3 EDIL3 KCNQ1 METTL13 MAP2K4 ZNF335 HES2 FDXR CGA C1D RPL32 STAP2 HIP1 BMP4 CPM PIGP
ROM1 PTDSS1 POLE SNORA29 USP9X MIB2 PHLPP1 HRNR CDH4 SDSL DCTN2 RHOC SAE1 HMX2 CD36 TNP2 ALOX12B ACOT13 NLE1 ASPRV1 SDHAF3 CLMP SEC24A MAP3K5 CD226
TPK1 THUMPD1 NR1H3 SYPL1 CLPP MMUT NSUN2 LYST CYP4A22 PRPF40B DYRK1A PLN ENDOU SEC13 XPC COL3A1 H3C6 ZNF174 PKP1 DNAJB6 NPPB ELOVL5 CIAPIN1 HIVEP2 H3C3
H3C10 ELP4 GNA12 ADGRE1 SCARB2 H3C1 FOXRED1 MSRA RPL21 ELP1 CTNNA3 MYEF2 CR1 PGM3 TBX5 PRM1 ATG10 MARCHF7 CAPN2 RGS2 PRKCZ GATA4 RPL9 SP3 SKAP1
AMY2B RACK1 CBY1 PNPLA2 SLC35B4 XYLB HLA-DRB5 MYH6 ANXA6 RPL29 NAGLU PLEKHB1 ZKSCAN7 F12 PELO TIMM17A RYR2 BBS2 GSE1 DSC2 TNNT2 PLCH2 LOXL3 CHIA SIK1
RPE NSMCE2 UGT8 NME3 NME4 CYFIP1 SIGLEC10 CHST8 RPL13 SYCN EEF2 TAGAP SHC4 LTB SLC35A2 RYR1 ZNF675 PTX4 FADS3 TNNI3 SIX3 GPR15 SLC27A1 LOXL4 XCL1
SDHAF2 KRTAP1-3 IK CHORDC1 ECM2 ZBTB17 MEF2C PPP3R2 KRTAP1-1 EEA1 SCD TXK LMNA GRIK2 ABCC8 DES INTU ATP2A2 TCTA DCK LORICRIN SLC8A1 RPS7 GCDH DGKA
PARVA WNT11 CYP4A11 CD2 SLC2A5 PCBP4 RYR3 IARS1 RAB23 ACOT7 FMN1 SLC10A2 PTPA NAPRT COPB1 MSMB NYNRIN BAZ2A HSFX2 HSFX1 ASMT EIF5A2 MEA1 CAMK2B CAV3
STAT3 COG8 TST PNMA1 TPCN2 TMBIM4 NALF2 PRP4K TMPRSS15 SIX6 CASQ2 NASP UBE2N SHROOM2 PIK3C2G RFC1 OGT TLK1 ARHGAP6 TMBIM6 UGGT1 TYRO3 GCNT2 HSD3B1 CFAP410
CSNK2A1 MEF2A AURKB DDX6 A4GALT ZFR CCL11 AKT3 MYCN FZR1 TMEM131 STK4 FKBP1A EIF5 YWHAB TOM1 SEC23A PHF1 XIRP2 MYL2 GFPT2 NGFR STC1 CTF1 CASQ1
HSPA8 EPO KCNA5 TOMM20 CAMKK2 SLC16A5 PRKD3 KLK1 MSC ISL1 WWOX RAB25 KIF22 PLK4 MINK1 SCN5A GPC2 TGM2 KCNJ2 PRCP CSTB MIPEP GLG1 PPP3CB MYLIP
TPM1 SIX5 RHOV ISG15 UAP1 MUSK ADRB1 KRT2 ADCY2 EGLN2 EMD HCN4 BDH2 ELP2 FBXO32 TAS1R2 KRT37 CCT2 KCNJ11 MYF5 ELK3 SRF KAT6A CD9 PTP4A3
MAP2K3 INTS6 GJA5 SLC16A6 NAIP HDAC5 LDB3 GJC1 SLC35E2B NPDC1 SGTA PRKACB SIX4 PFDN4 PIK3C2B PIWIL1 SYNPO DNM1L NKX2-5 BAK1 TRPC3 TFAM SDF4 LINC00207 MAPRE1
MEF2D SALL1 POLR1H CELA2A GPAT4 MAN2A1 FDX1 RFK CARS1 ST7 DVL1 NAGK SND1 ADRB2 TMSB4X NUDC OR3A1 SULT2B1 P2RX1 AKR1D1 TUBGCP4 OGA MYCL CCL24 CPA2
KCNE1 JPH2 LIN9 LRRC38 MAOA ACTC1 ADRA1D WNT2B SYNRG NFAT5 ARF1 CTSH ATP7A ARHGEF16 MYF6 SOS1 CHMP4C REXO2 BCO1 CTSF CTBP2 CER1 PADI4 CREB3L2 IRS1
PIGB HCN2 MYBPC3 KCNA4 CHKA RORA MAB21L2 KAT2B CFI PCP4 CTNNA1 SCAMP2 UBE2K ACP1 KCNMA1 SOS2 TUBG1 CDH19 MAPK9 NDUFA1 DNAJC15 TMPO AIPL1 NUDT3 ARHGEF1
INSR KCNH2 CD24 CASP6 FBXO7 MARK2 GALK1 RABAC1 HDAC4 PCCA KCNJ5 CASR TRDN MRPL49 SYNCRIP MYOCD AJAP1 FEN1 KCNJ12 CRYAB CSRP3 CDK9 CENPV ATIC GALE
DNAJC6 LRPAP1 PHC2 HSP90B1 OSTM1 CEP104 PIDD1 KCNC1 VPS52 KCNJ8 RPS3 GLRX2 TBX18 DNAI1 SCN3A KHK NFATC3 PIK3CA PLEK RAC2 MTCH2 CAMK2G PRSS12 ACTA1 AGTR1
PLAGL2 NFKBIA GCNT4 EN2 CACNA1S PGC PTGER4 PIK3C3 SGCD MEGF6 MC5R ANKRD1 PPARA GNAQ IL17C QPRT ADD3 GDF6 FXYD1 ETF1 IMPA1 PRKD1 MSTN TAB1 RPS6KB1
KLK6 TPM3 PPP1CB CHRM2 SIRT1 GSK3B LOXL1 MYOM2 BNIP3 PIK3CB ACRBP IL31RA PPP3CA PON3 PIK3CG CD58 ANGPTL7 TLE5 TRAC CCND2 NRG1 RAB10 FEZF1 PPP1CA ANXA11
PPP3CC MCAT BCS1L NPHS1 AIRE TMPRSS11D ANK2 KCNJ4 PPP2CB S100A1 UTRN PPP5C RCAN1 LACTB FUT4 XIRP1 SI EFNB1 APRT PPP6C PPEF1 MYRF QDPR SOX2 OBSCN
AKAP13 TCF4 BAG1 PIN4 PALLD NTSR1 KCNE2 STAT1 KERA PPP2CA SYNE1 COPS2 HSD11B2 RASD1 MAPK8 OR6B2 CLNS1A THEM5 RPE65 TNKS ATP6V0B HMBS GCNT1 KCNIP4 UPRT
PHF12 BHMT CCDC34 NR3C2 TRPM4 CAST OXTR MYBPC2 MEFV F13B RAC1 PCDH11Y PPIF TBX4 RAC3 ST8SIA2 AGT GRK2 BECN1 TPR FKBP4 TIGAR RECQL4 WDHD1 NEB
VPS4A PPP1CC KCNIP2 FICD ANGPT4 PSTPIP1 MESP1 FCGR1A TRPC1 MARS1 GUCY2C PCDH11X PPARGC1A MAPK3 VENTX NUTM1 GZMM PON2 CDK1 TACSTD2 PVALB LBX1 FANCB SRPX2 CACNA1C
CA14 SOCS3 GYPA MYL12B HNMT MAN2C1 THRB YY1 SDHB DYRK1B JAK2 SPTA1 MFN2 SOX1 INTS1 RAPSN PDE5A EMP1 FAM170A TRPC6 BHLHE41 DFFA ACLY FOXO1 ABCG4
HMX3 CDKN1C PGA3 PGA4 MC3R UCP3 ITPR3 ATP2A1 ITPR1 BAD UCN UTY PDP1 TNNI1 PGRMC2 HSD17B12 SOCS2 MAPK7 NFYB MYL3 SLC2A4RG TRO CTPS1 PRDM16 NPPC
DYSF ANK1 EMILIN1 ZNF347 FUT1 AK1 H1-8 APCS POU2AF1 NOX4 ADORA1 DSPP ADD1 PARK7 ADCY6 VANGL2 FAT2 CACNA1G PDE4A AKAP7 RFC2 GATA6 DDIT3 KCNJ3 KCNA2
GADD45G GPC1 CD8B PPP4C AADAT PSMD4 NUAK2 MIXL1 ITCH NONO RAD51 CA7 CSN3 SGCA CPOX RGS4 CFP SYNM IRX4 ERBB4 PSMD6 CKAP5 GHSR HINT1 SORBS2
HDAC2 PAX1 TAF8 HCN1 SCN4A ADRA1A CABIN1 FGFR1 PTGIS PAGE1 SAR1A DCHS1 GLYR1 AKAP1 PAX3 THAP3 DNASE1 AKT2 MED6 CNOT1 CREB1 SS18 GAP43 OTX2 LMAN1
PABPC1 SCN8A TRIM72 PSMC6 NFATC4 MST1R SACS TFG SLC27A5 SF1 KCNE3 LNX1 SNN OLFM2 AAAS KLF4 ASPH LY86 ANKRD6 MYPN DERL1 WLS ILK CREB3L1 RAP2B
TBK1 RAB1B MYH7 TGFBR2 PITX2 CANX EGR1 HIF3A FGF4 ARF3 TWF2 RHD MDM2 NRF1 ITPK1 CYP2J2 EFEMP1 TUBA4A PPARD ANKS1B TBX20 HINFP MRI1 TAMALIN SGCG
MYL1 FGF5 BANF1 CKM EIF2AK3 WNT2 METRN FOXO3 SHKBP1 UTS2 PRLHR MAPK1 EDNRB TPM2 ZFPM2 ADIPOR1 ITGB1BP2 IGF1R TMOD1 BMP10 TAGLN RBMS1 NEBL NSF GATA5
SARS1 SCN1B NANOG DNMT3B NRL MYOZ1 CA13 AXIN1 PDE4D SMARCA2 RAB27B RPS6 SLURP1 CORIN SLC9A1 SH2D4A MSI1 XPO5 IFITM5 SEMA3A DUX4L6 HEY2 SMYD1 DMPK CFH
FBXO17 SREBF1 SLC6A3 CNTF NMT1 FLI1 PAICS MYOT PTPN1 SKI CACNB2 LRRC10 MMP10 MAOB ACE2 PRPS2 STS CFL2 FBRS RLN1 OPA1 TTYH1 SPRR1A HOXC6 PTPN3
CAPN3 BEAN1 RPL34 CLIP1 LRRC4C HSF1 RPS14 ATF6 C1R SLC4A4 C3orf18 SYPL2 ADAR ATP6V0C MLC1 SNX9 NFYA ITGB2 ARL6IP4 CDX1 IL13RA1 CDK7 FAF2 CACNA1H PTPN11
ALDH2 TMX1 RGS3 RAPGEF3 CDK2 ROCK1 MYOM1 UBE2D2 SKIDA1 MYL12A ADRA1B NAV1 DTYMK KLK11 NFATC1 SPON2 FPGT IFNA17 HRK DERA FBN1 NOS1 UCN2 KIFBP COPB2
PDE3A SCNN1G BMP7 RBM10 USP5 POU3F4 AHNAK KCND2 APLNR IRS2 NMU CTNNBIP1 ROCK1P1 MAST4 VDR ERF RAPH1 ADD2 NRCAM DGKZ DCAF7 TMEM132D LEMD3 KCNAB1 HLA-F
HCG4P11 TBC1D4 ITPR2 ACTN2 HSPB2 WNT9A CDX4 OSTC STK11 POU2F3 GCOM1 WNT1 PFKFB1 PRPS1 UCP2 FXN TRIM55 LOXL2 HLF EIF4EBP1 SNF8 GPR176 PRKAG2 PON1 CLCN3
F2RL1 ESF1 BTC ANK3 ACP4 SLC2A4 POPDC2 ULK1 MFN1 CHDH FOXG1 KCNMB1 ACTN1 HBEGF CCT4 POPDC1 NPR3 BMPER GNA11 HMGCS1 H2AC20 GHRL TIMP4 CRHR2 H2AC18
H2AC19 ATG7 IL11 PHB1 MCAM CD1A SELENOS SAXO6 TBX3 ADIPOR2 GPC4 MAPKAPK2 TBC1D1 ALPK3 SDC2 RGS5 CDC42 EPOR DAB2 FHL2 RXRA NF2 GDF15 HSPA1L STX4
PSG8 AKAP5 PXN NUP62 ATP2C1 GDF5 H1-3 TIPARP CDK4 ANXA7 HMGCS2 SALL4 RPS6KA5 MIF XYLT2 KCNA1 DEGS1 RBM20 GNA15 TCAP HES3 ATG5 DKK1 FRZB CAVIN4
SPON1 PAK1 AIFM1 CALCOCO2 MAP3K6 MIA TRPV1 SNIP1 CDT1 MIRLET7A3 TBX6 HLA-DRB1 CXADR EIF6 CALCR CLEC1A DPP9 HSPA1A TLE4 GRB2 XIAP PRCC SGCB ATAD3A TRPC4
CRB1 MARCKSL1 RBP3 CXCL13 DUX4L8 PREP KCND3 CAV2 STIM1 IAPP HDAC1 LDLRAD4 BCL2L13 PROC MSX1 MAP1LC3B SSX2B ANTXR2 NR2E3 YIPF1 CISH NANP HIBCH CACNA1F ADGRB1
RAMP2 KRT6B FADS2 DLG1 COL2A1 SIRT3 MDS2 PLIN5 TAB2 FOXI1 THAP5 FANCD2 CDKN1A VIT MAS1 LCMT2 TAFAZZIN ADO NTF3 APAF1 CDH7 LAMP2 RAMP3 EPHX2 PNPT1
WNT5A SLC10A1 NPC1 ANXA2 HOXB8 EEF2K TMEM43 KCNQ5 WNT8B MAP2K1 DKK3 CRB2 KIAA1549 SH3GL1 HRC SNRNP27 GRIA3 RS1 GRID1 NBL1 FSTL1 PSD2 E2F7 DDX19B ADRB3
UFM1 PCSK6 NAA20 TECTA ATP1B4 FKTN GJA4 ECE1 CHRNA1 TRIM63 CALCRL SP1 KCNE5 HOXC8 EPB41L1 ENO3 SHROOM3 MYL7 NUP214 NOX1 SEMA7A SSPN TEAD4 FCGR2A LRP6
PURB ARNT TXNIP TGFBI GJD3 DNPH1 CASP14 MYH10 LRIG2 PABPN1 RGS6 ATP6V1H ZNF354B KCNK2 CD22 LEPR PIGT IFT80 HAVCR1 MLYCD OXCT2 MYH11 HEXIM1 GSN BIN1
CAPN15 KCNG2 GRK5 INPP5F ZACN PKD1 NOBOX CLCN2 MTMR14 CHRNA4 MYH2 LPO PRKG1 SMYD2 TRPM7 PPP1R1A KCNE4 CYBA ANKRD2 AARS1 SIRT2 KCNQ4 CD7 PRSS21 GYPE
CHRNE CYP11B2 VEZF1 RAMP1 ATP6V1F ACTR2 MAD2L2 CCNT1 C4A TNP1 MYOZ2 DIABLO ERBB3 PKD1P6 RPL27 TRIM54 STXBP3 BMPR1A TNFRSF4 CYBB GJB3 SUPT6H MAP2K7 GCLC LARP1
ITGA7 FCER2 RETN ARHGEF12 SIRT6 ASXL1 CDK8 EIF4E PRG4 SLC25A28 DYNLL1 KCNN3 GNPDA1 CDK11A CDK5 NRAP ATP6V1E1 NXT1 PLCB1 KLF2 RBPJ EGLN3 PSMC5 ECM1 CACNA2D1
UGCG CPB2 AMPD1 FST YAP1 AHNAK2 VGLL4 HCK CD74 IGFBP5 GLP1R MAP1B FZD2 TGM5 HSPB6 KPNA3 PMS1 VAMP3 IL33 RING1 ACTN4 EVL TRIM9 TPCN1 KLF15
BBC3 CFL1 CT45A1 MARCKS RRAD CKMT2 JAK1 KCNB2 KLK5 FNDC1 ATP6AP1 DDA1 SNTA1 HDAC7 RAE1 SENP3 ORAI1 COL17A1 PINX1 PHPT1 ERN1 OSTF1 PRKCD VASP SIRT7
RPL27A PKN1 CPA1 PRDX3 STAU1 KIT FERMT2 HAX1 ARRB1 PPM1D PCTP PALS1 CNTN6 THBS4 TIMP3 DHRS7C PLA2G2D FABP2 IKBKB CHAF1A VEGFB SIRT4 PTPN12 ADORA3 ZP3
CYGB ZNF629 INSC ZNF763 ZNF501 RAPGEF4 TBXA2R ZNF569 CYTL1 SMAD3 FAT3 MIR21 THRA FBN2 SPRR1B AXL NOTO DCPS DUOX2 GLI1 NLRP1 SAV1 ATP1B1 COL10A1 PLA2G6
DUOX1 TMEM182 AGTRAP PICALM H2AC14 H2AC7 PTPRD FZD4 H2AC12 JARID2 ZNF44 H2AJ DDX46 KCNN2 MACROH2A2 NFE2L2 APC2 H2AC17 H2AB1 H2AZ2 H2AB2 TNFRSF1B GPD1L H2AC11 MRTFA
CLCA4 S1PR2 AGAP2 FGF21 DR1 PRKCA FGF8 IFITM2 H2AC8 H2AC4 RNASE2CP S1PR3 CHRM1 OBSL1 NIN CDH5 CD3E ATP6V0D1 YY2 CYTIP CREM POU3F1 YBX3 CLCA1 SLC8A2
SGK1 LIFR ZNF436 TXNDC12 MASP2 BCL6B MYBPH KCNA6 HOXA5 POLG MPDZ F2R ARF6 KLK8 WNT3A PAM MACROH2A1 CCND3 FBXO25 HCN3 NIPBL TAL1 IGF2R RPS8 CLCA2
CPT2 RPS6KA1 NPY1R PIGH RFX1 PNKD CRIP3 AHCYL2 IL18 PARP3 TRPC5 BIRC5 IMPG1 COX4I1 CCNG2 TMOD4 DYNLT1 SLC3A2 SRSF2 TBX2 SFI1 EPHA7 TCF3 FGF16 JUND
EDN3 XPO1 MAPK11 SPINT1 CFAP20 PTCH1 SPAG5 CHKB ATP2A3 NTF4 RHEB PCDH9 HSPBP1 LDHAL6B P2RY2 LRRC39 RHCE DLEC1 XBP1 SOX6 SMOC2 KRT4 DPYSL4 SIRT5 PTP4A2
SAA1 UBTF BNIP3L RHOD CCNA2 SLC38A2 KPNA1 ROBO2 PCYT2 LMNB1 JPH1 C9 HAS3 RNGTT SLC25A4 TCF21 TRPV2 FGD1 LNPEP MYMK FADD POLR1A AGFG2 RPTOR CKB
GPHA2 GRAP IRX5 GP2 ITGAX ATP2B4 MYH3 BET1 TNS1 GPIHBP1 STXBP4 S1PR1 NFATC2 FNDC5 ETHE1 PCDH17 POPDC3 EIF2S1 ATF2 SMR3A SEC61A1 CBLIF CCNDBP1 NAMPT DERL3
YKT6 DAD1 NAGPA PSPC1 RO60 PMEL EZR FHL1 RANGRF MLXIPL WDR26 ANG MATN3 ABHD16A SGPL1 E2F1 MYC CIB1 RGS16 SULT1A3 GET4 SOX3 CHURC1 FBXL22 MIR133B
RBM24 MYH4 SEMA6C AOC2 ARL2BP OSTN DPT MAG APPL1 LAMC2 LMCD1 CXCL3 AKAP3 AKR1B1 SYBU CEBPZ LAMA2 TNXB TNXA ESRRA SCN3B PURA P2RY6 ABCA4 ATF4
IGLV2-8 ORC3 GATM PDCD7 NR0B1 GABARAPL1 YIPF2 IL3 CRABP2 HSD17B6 CCDC27 SOX17 CCN4 AHCYL1 DPEP1 VIPAS39 CCDC9B CREB3L4 TFEB GGH NMS AMPD3 SSR3 FKRP HDAC3
AIM2 MKRN1 MLF1 DEXI BTK FOSB MYLK3 AGRN CDH16 CTSS MEOX1 DUT SNHG12 GYG1 BIRC3 MTM1 ROBO1 SLMAP ABCC9 PTK2B GNB1L AKAP17A PLA2G5 FGF11 RPS6KA2
RBM4 EP300 CYP4V2 COL6A1 VAX1 YARS2 MYOZ3 BCL6 HTR1E ADAMTS5 LPAR2 CRH PLBD2 CABP1 DCLK2 CASP2 VDAC1 CYLD TXN2 LDHAL6A FYN M6PR RLBP1 CUTA SPEN
PEX10 NFIC IRAK1BP1 NFIX MAN1B1 ZFP14 KAT7 DPP6 FAT1 FAT4 SDC4 SERPINA6 SMTN COL15A1 PCDH1 GYS2 SUV39H1 TDP1 FZD1 PDLIM3 GIPC2 LIPE HDC BIRC2 UCP1
RAB4A FOSL1 FOXK1 GPX3 EMX2 DTNB AGTR2 UNC45B TEAD1 ETV6 SHE HSPA5 RNF31 OSM MYH9 CTRB2 RBM15 GGN TXNRD2 PRSS58 ZNF667 CCNB1 TRPM5 MBL2 CYP2A13
CFHR1 ATP6AP2 TERT ADAMTS4 PKD2 RNF13 DUSP6 NACA POLDIP3 COPRS SIMC1 KCNQ2 NOCT PZP TXNL1 STX1A ROCK2 BHLHE23 GCH1 KCNK3 CSMD1 MOCS2 SULT4A1 OSBP CTRB1
MARK3 SRRM2 SLC18A3 PCBD1 USO1 MT2A MMP11 NARF ADSS2 CRY2 BAG3 SLC16A1 FCGR3A PMP2 ZEB2 LSM5 MITF RPS2 CTTN NR4A1 OPRL1 BTAF1 TRHDE SLC29A1 SMPD2
LCMT1 CYP19A1 ITGB1 CNTN3 PMCH FKBP2 SLC38A4 SULT1E1 UTS2R HES5 POLR1C TRAPPC9 CD177 CPT1A E2F4 PROKR1 PLA2G4A CTNND1 PLTP SPPL2C CDC37L1 NR2F6 NPHS2 RCAN2 DENND4C
PHLPP2 CDA MAGEE1 JDP2 USP2 H1-2 CDKN1B SLC17A5 MREG ANGPTL4 GYPC MAPDA MYOF BCKDHB NCBP1 ADAM12 SNTB2 CSK FOXD3 SHOX2 COL7A1 RBP1 ABCC2 RDH8 TUFT1
CTH FMOD ATP1A1-AS1 ADAM17 PPP1R11 TANC1 PLCG1 TFB2M ATF3 THOP1 HRH2 RSPO3 SCGB1D1 UNC13B PTTG1 UROS PCDHGC3 CLEC3A RALA NOL3 CELF1 REL PKP4 PRSS3 KCNAB2
TRIM21 C1QTNF6 SPAG7 GDF7 USP19 SIRPA CSRP2 S1PR5 APEH SLITRK1 MC1R CFB PPP1R12C MLNR CRB3 TFAP2C ATXN3 FOXP2 VANGL1 CTNNA2 IGLV1-50 NQO1 CTNS BMP2K MRC2
CAMTA1 C1QTNF9 GNE FBXW7 POLL GRIA1 MAP2K6 PSMA2 PDZD4 KCNG1 CARTPT HTRA2 MIRLET7C MAP1A SPG11 IRX1 UBE3A PTPRS TFF1 PSPH COG2 IL18BP CD33 DBNL EPX
PPM1K F10 TNFSF10 LIMS2 KCTD6 RCC2 ZNF484 RHOQ SEPTIN4 RIMS3 GPR17 UGT1A6 CAMK2D KLKB1 FURIN GYS1 ADGRG6 TEAD2 COX15 DIPK2A PSMB7 CTXN3 CRMP1 CLEC2B THRSP
YBX1 AQP5 SDR16C5 CACNG7 LIMS3 FSTL3 SNCA MAGEC1 LUZP6 NAALAD2 COBL ACOT1 SH3BP5 YWHAH SELENBP1 NPTX2 ENPP2 SMARCA4 CLEC10A GPBAR1 DAPK3 AKAP10 IBSP LTBP1 NUMB
AVPR2 GIN1 FLCN HOMER1 TXNDC9 MT3 HESX1 CXCR4 ACOT2 SMC3 MYH1 PRPF3 MYLK4 CLNK ARMC3 OR51E1 CACNB1 PMP22 CLPX INPP5B KIF1B TOE1 JAZF1 GATA2 SLC43A2
NUCLEOLIN CCNT2 HNRNPDL SERHL HADH RIPK1 MPP3 KCNB1 HSPB7 PDE4B FBXW10 S100A6 PSMD13 CRTAC1 PTH2 PLEC GBP3 ABCG8 LDHA RIPOR2 MCCC1 STAR SDS HLCS MRPL39
NDUFB5 OSMR CRHR1 BDKRB1 GINS3 ADSL SFRP2 MYH7B ISX PGLYRP1 NGB HOXB3 RASA1 ALAS1 TSPAN7 CEBPD VKORC1 TGFBR1 PSENEN HRG MTTP HADHB ITIH3 NEURL2 SLC16A4
PDE1C SGK3 PIAS1 CNP TRPM6 FUCA1 KCNG3 CITED4 SMS ETV4 HNF1A PPAT SLC29A4 E2F3 NXN MKNK1 APOA1 AKR1C1 HADHA KYAT1 DYNLT4 LMX1A CDH17 ABRAXAS2 TMEM88
FYRD1 CNTN1 PSG2 NSG2 LSAMP STX6 SPRY1 CD163L1 MSH2 TACR1 ACVR2B NCS1 PLK1 LDHB AASDHPPT DPYSL3 CRK TRPV4 MYO18B SOD3 PPP1R3C LIPF PLCB2 STK38 BIK
KLHDC2 HNRNPC TLX1 TINF2 SLC8B1 BSCL2 MVD IKZF3 PNMT ARSA ERO1B IGFN1 LGALS13 EPHB3 COX6A2 ECHDC2 OVCH1 CREBBP ERCC1 ABCG5 NINJ1 PLIN1 SP7 PFAS SSB
MAP4K3 SULT1A4 SLC39A6 JUNB GP1BA NPB CUL2 HPSE OR5AC2 TCF7 RNF25 AQP7 LDHC CAVIN1 PPIB SLC16A3 PANX2 CNST SERPINH1 SNRPA BTG3 AKAP9 CNN1 SQSTM1 USF1
HUNK NDRG1 AMOTL2 SELPLG NHLH1 RNF112 SCN2B COX11 ROBO3 MMP26 LHX2 EPHA6 SNW1 EIF3C PDLIM5 HSPB3 HAPLN1 ADM2 CSRNP3 SLC25A18 PGM5 ADH7 ADAMTSL3 QTRT1 IGLL1
DPYD TBCB SRSF1 HSPB1 NEDD4L PTGFR ELAVL3 HSD11B1 CAMK1 SEMA3C PTBP2 SLC1A5 TSPAN10 FNDC3A DUSP5 EPAS1 HRH1 ID2 GPATCH8 TCF7L2 THBS2 TNMD LITAF RAB8A LARP6
TYK2 PLA2G10 NDST1 PLA2G2A ATG4C JAG1 ASB15 NTN1 DDAH1 FKBP1B PLCL1 HACL2 MIA2 MS4A8 ACOX1 CASZ1 DNAJC5 PDCD4 MTG1 SLAMF8 GRN NOTCH2NLA TICAM2 OIT3 DEFA5
CYTH1 DOCK9 IGHMBP2 KCNK10 DDN CDC37 RELA SPTLC2 KL NOTCH2 RPS27 CD276 DDIT4 CENPF CD79B OAF VGLL3 DLX5 GATAD1 HAPLN4 TPBG MIR22 TDG MYL11 GOLGA2
ZEB1 GSK3A IFT20 RPL7A ACVR1B CYS1 TSSK6 AMBP PTK2 CD46 TPP1 PARM1 KLRC3 PRPF39 SNED1 SSX1 PTGIR NEUROD1 PAAF1 PDE7A NAP1L1 BCL2A1 PINK1 CCL13 NBPF1
SELENOW SERPINA9 DHRS2 DDC TFE3 TGM4 RAB2A OSBPL8 YOD1 RIMS2 ICAM2 SARDH MYL10 FGF13 ADGRL3 P4HA2 ST13 IFT140 ATM ACADVL ITGAE IDH3G MID1IP1 ERAS S100P
PCSK9 HPD NEXN RPL39L PACSIN1 DUSP1 ZIC2 E2F5 DNAI2 ARPC3 DSE SLC29A2 TSLP SIL1 CUL3 KLK10 ASCL2 PLD1 UCN3 ACSS3 CLIC2 CNR1 COX6A1 PTCD2 RAB18
SNRNP40 TPSG1 SHF TNFRSF8 TLX3 COIL FGF17 SNAP23 CYP4B1 FOXA2 TLR5 TP53BP2 EXO1 FEV PRLH CXCL5 UCK1 HMOX2 NFKBIZ STX8 MINDY3 CAMK4 SPTB UCKL1 SHC3
KAT5 KCNA3 SOX10 OXCT1 FRG1 TRPC7 FGF9 EHD3 KNL1 INPP5A DPYSL5 LCP2 GJC3 NLRP3 RAX SGCZ GTF2H5 MCL1 IL5 AKR1C4 LPCAT1 ID3 TLR1 MASP1 SMN2
CDYL NPSR1 UGT1A3 IDH3A DYNLRB1 FEZF2 ELAVL2 E2F6 HFM1 LAMA4 RGN SGSH OR10K2 GPER1 ETV5 FCGRT
